# positive regulation of catalytic activity

Organism: Homo sapiens
Source: Harmonizome dataset GO Biological Process Annotations 2015
Set type: biological process

Any process that activates or increases the activity of an enzyme. (Gene Ontology, GO_0043085)

Genes (1338):
ABCA7, ABHD5, ABI1, ABL1, ABL2, ABR, ACADVL, ACAP1, ACAP2, ACAP3, ACD, ACE, ACER2, ACR, ACSL1, ACVR1C, ACVR2B, ADAM17, ADAM8, ADAM9, ADAP1, ADAP2, ADCY1, ADCY2, ADCY3,
ADCY4, ADCY5, ADCY6, ADCY7, ADCY8, ADCY9, ADCYAP1, ADCYAP1R1, ADD1, ADIPOQ, ADORA1, ADORA2A, ADORA2B, ADORA3, ADRA1A, ADRA2A, ADRA2B, ADRA2C, ADRB1, ADRB2, ADRB3, ADRM1, AFAP1L2, AFDN, AGAP1,
AGAP11, AGAP2, AGAP3, AGAP4, AGAP5, AGAP6, AGAP7P, AGAP9, AGRN, AGT, AGTR1, AGTR2, AHSA1, AHSA2P, AIFM1, AIM2, AJUBA, AKAP13, AKAP6, AKIRIN2, AKT1, ALDH1A1, ALDOB, ALK, ALOX12,
ALOX5AP, ALS2, ALS2CL, AMBRA1, ANAPC1, ANAPC10, ANAPC11, ANAPC2, ANAPC4, ANAPC5, ANAPC7, ANG, ANGPT1, ANGPT4, ANKRD27, ANP32B, APAF1, APH1A, APH1B, APOA1, APOA2, APOA5, APOC1, APOC2, APOE,
APOH, APP, ARAP1, ARAP2, ARAP3, ARF4, ARFGAP1, ARFGAP2, ARFGAP3, ARFGEF1, ARFGEF2, ARFGEF3, ARHGAP1, ARHGAP10, ARHGAP11A, ARHGAP11B, ARHGAP12, ARHGAP15, ARHGAP17, ARHGAP18, ARHGAP19, ARHGAP20, ARHGAP21, ARHGAP22, ARHGAP23,
ARHGAP24, ARHGAP25, ARHGAP26, ARHGAP27, ARHGAP29, ARHGAP30, ARHGAP31, ARHGAP32, ARHGAP33, ARHGAP35, ARHGAP36, ARHGAP4, ARHGAP42, ARHGAP44, ARHGAP45, ARHGAP5, ARHGAP6, ARHGAP8, ARHGAP9, ARHGDIA, ARHGDIB, ARHGDIG, ARHGEF1, ARHGEF10, ARHGEF10L,
ARHGEF11, ARHGEF12, ARHGEF15, ARHGEF17, ARHGEF18, ARHGEF19, ARHGEF2, ARHGEF25, ARHGEF26, ARHGEF28, ARHGEF3, ARHGEF33, ARHGEF37, ARHGEF38, ARHGEF39, ARHGEF40, ARHGEF5, ARHGEF6, ARHGEF7, ARHGEF9, ARL1, ARL6IP5, ARRB1, ARRDC3, ARRDC4,
ASAP1, ASAP2, ASAP3, ASNS, ASPH, ATF3, ATF4, ATF6, ATP1B1, ATP1B2, ATP1B3, ATP2B4, ATP6V0D1, ATP7A, AVPI1, AVPR1A, AVPR1B, AVPR2, AXIN1, AXIN2, AZIN1, AZIN2, B3GAT3, BAD, BAK1,
BAX, BCAP31, BCAR3, BCAS3, BCL10, BCL2, BCL2L10, BCL2L11, BCL2L13, BCR, BEX3, BID, BIN1, BIRC7, BMP2, BMP4, BNIP2, BOK, BRAF, BTRC, C1GALT1C1, C1QTNF2, C5, C5AR1, CAB39,
CACUL1, CALCA, CALCR, CALR, CAMK1, CAMK4, CAP1, CAP2, CARD10, CARD14, CARD8, CARTPT, CASP1, CASP10, CASP14, CASP2, CASP3, CASP7, CASP8, CASP8AP2, CASP9, CAV1, CAV2, CCDC88A, CCK,
CCL11, CCL19, CCL2, CCL21, CCL24, CCL26, CCL3, CCL5, CCL8, CCN1, CCN2, CCNB1, CCND1, CCND2, CCND3, CCNQ, CCNY, CCR7, CCS, CD24, CD300A, CD4, CD40, CD74, CD81,
CDC14B, CDC16, CDC20, CDC23, CDC25B, CDC26, CDC27, CDC42, CDC42EP2, CDH3, CDK1, CDK5, CDK5R1, CDK5R2, CDKL5, CDKN1A, CDKN1B, CEMIP, CENPE, CFLAR, CHI3L1, CHM, CHML, CHN1, CHN2,
CHP2, CHRM1, CHRM2, CHRM3, CHRM4, CHRM5, CHRNA3, CHTOP, CIB1, CIDEB, CIMAP3, CLPS, CLPSL1, CLPSL2, CLPX, CLSPN, CLU, COA8, COL4A3, COPS8, CR1, CRADD, CREB1, CRHR1, CRIPTO,
CRK, CRKL, CSF1, CSF1R, CSK, CSPG4, CTDSP2, CTSA, CTSH, CUL1, CUL7, CXCL1, CXCL8, CXCR4, CXXC1, CYCS, CYFIP2, CYP27B1, CYTH1, CYTH2, CYTH3, CYTH4, DAB1, DAB2, DAB2IP,
DAOA, DAP, DAPK1, DAXX, DBF4, DBF4B, DBNL, DCTN1, DDIT3, DDR2, DDX11, DDX3X, DENND1A, DENND1B, DENND1C, DENND2A, DENND2B, DENND2C, DENND2D, DENND3, DENND4A, DENND4B, DENND4C, DENND5A, DENND5B,
DENND6A, DENND6B, DEPDC1, DEPDC1B, DEPDC5, DIABLO, DIRAS1, DIRAS2, DIS3, DLC1, DLG1, DNAJB1, DNAJB11, DNAJB6, DNAJB9, DNAJC1, DNAJC10, DNAJC24, DNAJC3, DNMBP, DNMT3L, DOCK1, DOCK10, DOCK11, DOCK2,
DOCK3, DOCK4, DOCK5, DOCK6, DOCK8, DOCK9, DOK7, DRD1, DRD2, DRD3, DRD4, DRD5, DSTYK, DUSP12, DUSP19, DVL2, DVL3, DYNAP, ECT2, ECT2L, EDEM1, EDN1, EDN2, EDN3, EDNRA,
EEF1A2, EFNA1, EGF, EGFR, EGLN3, EIF2AK2, EIF2AK3, EIF2B1, EIF2B2, EIF2B3, EIF2B4, EIF2B5, EIF2S1, ELANE, ELMOD1, ELMOD2, EMP2, EPGN, EPHA4, EPHA8, EPM2AIP1, EPO, EPS8L1, EPS8L2, ERBB2,
ERBB3, ERCC6, EREG, ERN1, ERP29, ERRFI1, ESR1, EVI5, EVI5L, EXTL3, EZH2, F11R, F2R, F3, FABP1, FADD, FAM13A, FAM13B, FAM162A, FARP1, FARP2, FAS, FASLG, FBLN1, FBXO5,
FBXO8, FBXW7, FCER1A, FCER2, FFAR1, FGD1, FGD2, FGD3, FGD4, FGD5, FGD6, FGF1, FGF10, FGF13, FGF18, FGF2, FGF23, FGFR1, FGFR2, FGFR3, FGFR4, FGR, FIS1, FKBP14, FLT1,
FLT3, FN1, FNIP1, FNTA, FOXL2, FPR1, FRS2, FSHR, FTMT, FXN, FZD10, FZD4, FZD5, FZD8, FZR1, GAB1, GABARAPL2, GADD45A, GADD45B, GADD45G, GAPVD1, GARNL3, GAS6, GBF1, GCG,
GCGR, GCH1, GCKR, GCLM, GDI1, GDI2, GDNF, GDPGP1, GFPT1, GH1, GHR, GHRHR, GHRL, GIPR, GIT1, GIT2, GLP1R, GM2A, GMFB, GMFG, GMIP, GNA13, GNA15, GNAI2, GNAL,
GNAO1, GNAQ, GNAT1, GNG3, GOSR2, GPER1, GPIHBP1, GPLD1, GPR161, GPR21, GPR52, GPR55, GPRC5B, GREM1, GRHL2, GRK2, GRM1, GRM4, GRM5, GRTP1, GSK3A, GSK3B, GSN, GTF2F1, GTF3C4,
GUCA1A, GUCA1B, GUCA1C, GUCA2A, GUCA2B, HACD3, HDGF, HERC1, HERC2, HERPUD1, HGF, HIF1A, HIP1, HMGB1, HMGB2, HRAS, HRH1, HRH2, HRH3, HRH4, HSP90AB1, HSP90B1, HSPA2, HSPA5, HSPB2,
HSPD1, HSPE1, HTR2A, HTR2B, HTR4, HTRA2, HYOU1, IFI16, IFI27, IFNG, IFT57, IGF2, IGFBP1, IGFBP3, IKBKG, IL1B, IL1RN, IL24, ILK, INS, INSR, IQGAP1, IQGAP3, IQSEC1, IQSEC2,
IQSEC3, IRAK1, IRAK2, IRS1, ITGA1, ITGA2, ITGB1BP1, ITGB3, ITK, ITPR1, ITPR2, ITPR3, ITSN1, ITSN2, JAK2, JTB, JUN, KALRN, KDELR3, KIDINS220, KIF14, KISS1R, KIT, KITLG, KLF4,
KLHDC3, KNDC1, KRAS, LAMTOR1, LAMTOR2, LAMTOR3, LAMTOR4, LAMTOR5, LAT, LCK, LCP2, LHCGR, LIMS1, LLGL1, LMF1, LMNA, LOC101060321, LOC101060376, LOC102723859, LPAR1, LPAR2, LPAR3, LRCOL1, LRP8, LRRK2,
LTC4S, LTF, LYN, MADD, MAGEC2, MAGED1, MAGI2, MAGI3, MALT1, MAP2K1, MAP2K2, MAP2K3, MAP2K4, MAP2K5, MAP2K6, MAP2K7, MAP3K1, MAP3K10, MAP3K11, MAP3K12, MAP3K13, MAP3K14, MAP3K15, MAP3K19, MAP3K2,
MAP3K20, MAP3K21, MAP3K3, MAP3K4, MAP3K5, MAP3K6, MAP3K7, MAP3K8, MAP3K9, MAP4K1, MAP4K2, MAP4K5, MAPK1, MAPK10, MAPK11, MAPK12, MAPK14, MAPK3, MAPK8, MAPK8IP3, MAPK9, MAPKAPK2, MAPKAPK3, MAPKAPK5, MAPRE3,
MARK2, MAS1, MBTPS1, MBTPS2, MCF2, MCF2L, MCF2L2, MDFI, MDFIC, MEF2C, MEFV, MEN1, MET, MGST2, MIA2, MID1IP1, MIF, MMD, MMD2, MMP14, MMP15, MMP16, MMP17, MMP24, MON2,
MOS, MRE11, MS4A2, MSH2, MSH3, MSH6, MST1R, MT3, MTCH1, MTCL1, MUC20, MUL1, MYBPC3, MYC, MYDGF, MYL3, MYL4, MYO9A, MYO9B, NBN, NCF4, NCKAP1L, NCSTN, NDEL1, NDUFA13,
NEK1, NEK10, NEK5, NET1, NEURL1, NF1, NGEF, NGF, NHEJ1, NKX3-1, NLRC4, NLRP1, NLRP12, NLRP2, NLRP3, NMUR1, NMUR2, NOD1, NOD2, NODAL, NOS1, NOS1AP, NOS2, NOS3, NOX4,
NOXA1, NOXO1, NPM2, NPNT, NPR3, NPRL2, NPRL3, NR1H2, NR1H3, NR4A2, NRAS, NRG1, NRG3, NRK, NSMAF, NTF3, NTRK1, NTRK2, NTRK3, OBSCN, OCRL, OGT, OPHN1, P2RX1, P2RX7,
P2RY11, P2RY12, PAK1, PAK2, PAK3, PARK7, PARM1, PARP16, PCNA, PCOLCE, PCOLCE2, PCP2, PDCD10, PDCD2, PDCD5, PDCD6, PDE1A, PDE1B, PDE1C, PDE5A, PDE6G, PDE6H, PDGFA, PDGFB, PDGFC,
PDGFRA, PDGFRB, PDIA5, PDIA6, PDPK1, PERP, PFKFB1, PFKFB2, PFN1, PFN2, PGAM5, PHACTR4, PICALM, PIDD1, PIK3CA, PIK3CB, PIK3CG, PIK3R5, PIK3R6, PILRB, PIN1, PINK1, PITRM1, PKD1, PKD2,
PKN1, PKP4, PLA2G1B, PLA2G5, PLAA, PLCB1, PLCB2, PLCE1, PLCG1, PLEK, PLEKHG1, PLEKHG2, PLEKHG3, PLEKHG4, PLEKHG4B, PLEKHG5, PLEKHG6, PLEKHG7, PLIN5, PLK1, PLSCR1, PLXNB1, PMAIP1, PML, PNLIP,
POR, POT1, PPARG, PPARGC1B, PPM1F, PPP1R12B, PPP1R15A, PPP1R3G, PPP2CA, PPP2R3C, PPP2R5B, PREB, PRELID1, PREX1, PREX2, PRKAA1, PRKACA, PRKACB, PRKACG, PRKAG1, PRKAG2, PRKAR1A, PRKAR1B, PRKAR2A, PRKAR2B,
PRKCA, PRKCD, PRKCE, PRKCG, PRKCZ, PRKD1, PRKD2, PRKRA, PRLR, PROK1, PROK2, PROX1, PSAP, PSD, PSD2, PSD3, PSD4, PSEN1, PSEN2, PSENEN, PSMA1, PSMA2, PSMA3, PSMA4, PSMA5,
PSMA6, PSMA7, PSMA8, PSMB1, PSMB10, PSMB11, PSMB2, PSMB3, PSMB4, PSMB5, PSMB6, PSMB7, PSMB8, PSMB9, PSMC1, PSMC2, PSMC3, PSMC4, PSMC5, PSMC6, PSMD1, PSMD10, PSMD11, PSMD12, PSMD13,
PSMD14, PSMD2, PSMD3, PSMD4, PSMD5, PSMD6, PSMD7, PSMD8, PSMD9, PSME1, PSME2, PSME3, PSME4, PSMF1, PSRC1, PTEN, PTGIR, PTK2, PTK2B, PTPA, PTPN1, PTPN11, PTPRC, PXN, PYCARD,
RAB3A, RAB3GAP1, RAB3GAP2, RAB3IL1, RAB3IP, RABEP1, RABEP2, RABGAP1, RABGAP1L, RABGEF1, RABIF, RAC1, RACGAP1, RACK1, RAD50, RAF1, RALB, RALBP1, RALGDS, RALGPS1, RALGPS2, RANBP1, RANBP10, RANGAP1, RANGRF,
RAP1A, RAP1GAP, RAP1GAP2, RAP1GDS1, RAPGEF1, RAPGEF2, RAPGEF3, RAPGEF4, RAPGEF5, RAPGEF6, RAPGEFL1, RASA1, RASA2, RASA3, RASA4, RASA4B, RASAL1, RASAL2, RASAL3, RASGEF1A, RASGEF1B, RASGEF1C, RASGRF1, RASGRF2, RASGRP1,
RASGRP2, RASGRP3, RASGRP4, RCBTB2, RCC1, RCVRN, RELN, REST, RFC1, RFK, RGCC, RGL1, RGL2, RGL3, RGL4, RGN, RGP1, RGS1, RGS10, RGS11, RGS12, RGS13, RGS14, RGS16, RGS17,
RGS18, RGS19, RGS2, RGS20, RGS21, RGS22, RGS3, RGS4, RGS5, RGS6, RGS7, RGS8, RGS9, RIC1, RIC8A, RIC8B, RIN1, RIN2, RIN3, RINL, RIPK1, RIPK2, RIPK3, ROBO1, RP2,
RPGR, RPS2, RPS27A, RPS27L, RPS3, RPTOR, RSU1, RUNDC3A, RYR2, S100A10, S100A12, S100A8, S100A9, S1PR2, S1PR4, SAA1, SAE1, SASH1, SBF1, SBF2, SBK2, SCARB1, SDC4, SEC31A, SELE,
SEMA4D, SENP1, SERGEF, SERINC1, SERINC2, SERINC5, SERP1, SERPINB3, SETMAR, SFRP1, SFRP2, SGSM2, SGSM3, SH2D3A, SH2D3C, SH3BGRL3, SH3BP1, SHC1, SHC2, SIPA1, SIPA1L2, SIPA1L3, SIRT1, SKP1, SLC11A1,
SLC27A1, SLX4, SMAD3, SMAP1, SMAP2, SNCA, SNX13, SNX18, SNX9, SOD1, SORL1, SOS1, SOS2, SOX7, SPAG9, SPATA13, SPDYA, SPRY2, SRC, SRCIN1, SRGAP1, SRGAP2, SRGAP3, SRPRA, SRPRB,
SSBP1, SSR1, STARD13, STARD8, STIL, STK11, STK3, STK4, STRADA, STRADB, STUB1, STX4, SYK, SYNGAP1, SYVN1, TAAR1, TAAR2, TAAR5, TAAR6, TAAR8, TAB1, TAB2, TAB3, TAGAP, TAOK1,
TAOK2, TAOK3, TATDN2, TBC1D1, TBC1D10A, TBC1D10B, TBC1D10C, TBC1D12, TBC1D13, TBC1D14, TBC1D15, TBC1D16, TBC1D17, TBC1D19, TBC1D2, TBC1D20, TBC1D21, TBC1D22A, TBC1D22B, TBC1D24, TBC1D25, TBC1D26, TBC1D2B, TBC1D30, TBC1D3H,
TBC1D4, TBC1D5, TBC1D8, TBC1D8B, TBC1D9, TBC1D9B, TBCD, TBXA2R, TEK, TENM1, TERF2, TERT, TFAP4, TGFA, TGFB1, TGFB2, TGFB3, TGFBR1, TGFBR2, THBS1, THY1, TIAM1, TIAM2, TIMP2, TLN1,
TLR3, TLR4, TLR6, TLR9, TNF, TNFRSF10A, TNFRSF10B, TNFRSF11A, TNFSF10, TNFSF11, TNFSF15, TNIK, TNNT2, TOM1L1, TOPORS, TOR1AIP1, TOR1AIP2, TP73, TPD52L1, TPM1, TPP1, TPX2, TRADD, TRAF2, TRAF4,
TRAF6, TRAF7, TRAPPC1, TRAPPC4, TRIB3, TRIM23, TRIO, TSC2, TSHR, TSPYL2, TXK, TXN, UACA, UBA2, UBA52, UBB, UBC, UBE2C, UBE2D1, UBE2E1, UBE2I, UBE2L3, UBE2N, UBE2S, UCN,
UHRF1, UNC119, USP17L2, USP6NL, VANGL2, VAPB, VAV1, VAV2, VAV3, VCP, VDR, VEGFA, VIP, VIPR2, VLDLR, VPS9D1, VRK3, WFS1, WIPI1, WNT11, WNT3A, WNT5A, WNT7B, WNT9B, WRAP53,
WRN, XBP1, XDH, XRCC4, YIF1A, YWHAB, ZBTB17, ZEB2, ZFP91, ZNF16, ZNF622, ZP3, ZP4

Link: http://amigo.geneontology.org/amigo/term/GO:0043085
